# A704 KIDNEY TenPx32

Organism: Homo sapiens
Source: Enrichr library CCLE Proteomics 2020
Set type: proteins with high abundance in a cell line or tissue by mass spectrometry
Resource: https://portals.broadinstitute.org/ccle

Genes (882):
ZNF395, UGT2B11, CORO1C, PLEKHM3, SPATA20, STXBP3, VPS11, TMEM184C, STAT3, MLYCD, TMEM62, COBLL1, LACTB, APAF1, BLVRA, AKAP10, RPL26L1, ZFYVE27, BCKDK, RPS11, ANK2, P3H2, RPS26, MACC1, SNF8,
MT-ATP6, ARV1, PYROXD1, IQGAP3, CES2, ADCY9, COA3, RPS18, ORMDL3, RAB8B, BCAR1, RBKS, SMPD2, PEX2, RAB24, ZWILCH, SLC25A37, TWF1, CNKSR3, B3GNT1, DOCK1, SHOX2, PPM1K, ARL1, KIFAP3,
ARSL, LPIN2, MYO1E, MTMR9, RIN2, DNM2, MIGA1, DCUN1D1, RIPK4, CSNK2A2, WDR11, TCAIM, RADX, SLC25A3, PLCB4, FHIP2B, PTPN12, TLR3, MARCHF7, SLC12A5, SLC3A1, FGF2, ANKMY2, CASK, NPRL3,
SIX5, MIF4GD, EVA1A, VKORC1, RDH10, SNX10, RAB15, FGGY, PTPN11, UTP14C, STAT1, RAB11FIP1, HECTD4, ALG14, SCHIP1, AP1S3, DYNC2I1, SEC24A, AGTRAP, HSD3B7, FHIP2A, MAPRE2, ITGA1, SIK2, ELMO3,
UTY, TRPM7, LMAN1, SEMA5B, AP2S1, VCAM1, ABCA3, RPL28, CMIP, NME7, PHLDA3, LRRC58, VARS1, MARS1, UFSP2, LDHB, SCIN, TPK1, SNAP91, ALG1, STAT6, STAP2, EHD2, RHPN2, POMGNT1,
MTMR6, PRKACG, TMEM106B, WWC2, VPS18, MTMR10, CCNDBP1, CA12, DDB2, AGL, P4HB, GET4, YBX2, XPO7, MR1, BRCA2, SELENOI, FLII, PTGDS, LACTB2, LBR, RPS27L, SLC48A1, COPG1, MALT1,
TUBA4A, CYB5R3, PLEKHJ1, EXOC5, IFT38, TBL2, WDR81, FAT1, RAB1A, PLP2, NBEAL1, CTSK, HPS5, KRTCAP3, CDC42BPB, UNC45A, SNX4, GUCY1A1, SHANK1, ABHD4, SMARCAL1, AACS, XBP1, PHKA2, FARP1,
TNNI3K, NCALD, TGM5, KNTC1, TMEM141, ANKRD13C, CFH, COG1, HPS6, ADSL, ATP5MJ, PRKAA1, IQCN, MYH9, WDR7, SEPTIN2, TUBGCP4, HS6ST1, SMIM19, EML4, CARMIL1, GPRC5B, KRABD3, RAB8A, AXIN2,
TTC27, RPL21, USP47, GAS2L3, ALG6, OGFOD3, POGLUT1, SLC25A16, MET, RPL36A, ZC3HAV1L, COPB2, TBC1D10B, LGALS2, XPNPEP1, ANKRD13D, SPIRE1, RIC8A, TEAD4, OGFRL1, RNF121, TARS3, LETMD1, HGD, NNMT,
TPCN1, WWTR1, CDIPT, ACSM2B, PROS1, CUL1, PGM1, ADCY6, IFT80, SNX33, LMBRD1, TAF1B, MYRF, ERRFI1, PCYOX1, ACAN, STX4, ABCC8, CMBL, CLIP4, STK17A, CADPS2, PRKCZ, ATP6V0A1, MON2,
MAPK10, ARHGAP42, AAK1, METTL21A, TRIO, PIGN, AHCYL1, ADA2, GANAB, GAL3ST1, CLEC16A, HNF1A, AMDHD2, SPAG9, ENPEP, DENND5B, CRYL1, ATRAID, BAX, NUDT12, SLC25A30, AP2A2, PGAM1, FBXO22, ERCC5,
SDF4, DNAJC13, DHRS3, RPS23, VEZT, ACADVL, HSPB8, PLEKHA5, DDX60, CFAP410, SLC37A3, PDZK1, BDH2, SULT1A1, PPP2R5A, DUSP14, OCRL, RPL32, C1QL1, ENO2, NOL3, GUSB, PPIP5K2, ABCB4, CD40,
ARHGEF12, IGFBP3, NEK7, RPL35A, DCC, NUB1, ARHGEF17, UGT1A9, MAN2A2, SLC35F6, UFL1, HMGN4, RPL18, YWHAG, MLEC, TEX30, EIF3L, CANX, TMEM39A, PHLDA1, SBSPON, ODR4, ACY3, ACADS, DENND3,
WDR47, PNMA2, GCN1, UBA6, RPL6, ASCC2, UGT2B7, PRXL2C, RWDD3, DMWD, CYB5A, CUL3, PITPNM1, MPDU1, CLCN3, ACTR10, GYS1, MAPK6, ATG9A, PIK3C2A, ATP13A3, MID1, CHML, UBE3B, RPL26,
ATG9B, RBBP9, PRKAA2, GNG12, MGLL, TNFRSF10D, MYO6, PRMT2, HSPA4L, ANKS3, BAG3, SYTL2, PUS7, PDZK1IP1, SLC29A1, ATXN10, TBCD, VPS54, PARVA, SMYD2, ARHGAP24, EEFSEC, AHR, CDC50A, RILPL1,
ADAM9, CADPS, PGRMC2, ANKRD13A, NPR3, TDRP, ALDH1A1, LRBA, RPL34, TRIP10, NT5DC3, FAM114A1, ITM2A, ERCC2, RAB21, CXorf38, STAT2, MYH15, PDXK, SMAD3, COMMD7, TBK1, KBTBD11, IFT88, RPL27A,
KRIT1, LANCL1, KIF21A, F2R, ACBD4, RELCH, ATP1B1, HKDC1, DHX32, LNPEP, FHIP1B, ID4, RPL27, RALB, TLCD4, HPCAL1, TMEM167B, TICAM1, SDC2, RETREG2, PHETA1, ARHGEF10, IFT57, MICAL3, PPP1R13L,
PVR, COPA, DIP2C, MMP11, UBE3C, ADAM10, PROCR, TGFBRAP1, RPS13, NF1, SLC16A3, ARHGAP6, BNIP3L, SPNS1, SCARB1, P4HTM, CYP1B1, SLC35E1, FHL2, CAND2, TRAPPC12, UBXN11, GSK3B, REEP5, FBXO17,
ADIPOR2, TM7SF3, EGFR, TTC38, GNAI3, DST, DHCR24, STING1, CDK18, HPS3, SPATA13, CHMP2A, RPL36AL, GLTP, PRKCA, JOSD2, MAPK9, RPL37, PLBD1, P3H4, SBDS, CERS2, ITM2B, COL23A1, TRPV4,
ARL6IP1, SULT1C4, SEPTIN10, ITPR2, RABGGTB, RECQL, SERPINB1, GALNT14, PPM1H, SKOR1, VPS13C, RDH13, OLAH, COG8, MIA2, FKBP9, DMTN, IFT81, STXBP2, PDLIM2, TOR4A, PAIP1, PGGHG, NUDCD3, MYH11,
MIEF2, HPX, CTSA, VPS8, MINDY2, PFKL, PKN2, CYP3A7, HOGA1, POMGNT2, ABCC3, SYNE1, PRKAG1, ECHDC3, TPM1, WSB1, ATP6V0C, POGLUT2, GALNT11, BRSK2, PLXNB2, JAK3, PRKAB1, AKTIP, CDK14,
VPS16, TUBGCP3, NCKAP1, WASHC4, FEZ1, MIOS, RIN1, DIAPH2, FHAD1, KCNMA1, LMF2, RPS8, AMPD2, PPCS, SLC15A4, HEATR5B, CLDN2, DNAJA4, AP2M1, PGAP6, EDEM2, CHSY3, PITPNM2, RO60, PIK3AP1,
MYNN, RHEB, RAB35, WDFY3, EIF4E2, CAV2, PHKB, C3, VPS50, CXADR, IFT122, C16orf96, PEX12, PRKCI, TBXAS1, GUCY1B1, CHLSN, DCUN1D2, MCPH1, EI24, PFKP, NAIF1, CD70, EIF3A, ARMC10,
LTBR, YIPF5, AP1M1, NDRG1, CD96, CA9, CAVIN3, FCSK, PROSER3, MTMR3, NAPEPLD, SLC2A5, PTPRM, VEGFA, LEMD2, ARSI, LMAN2L, BABAM2, GNAI1, PDE4D, KIFBP, ASCC3, SPTLC2, RPL22, VAMP3,
RPL19, ADAT3, IPO7, ASL, SNX7, CCDC93, OCC1, APOBEC3D, UGT2A3, GBF1, IFT172, FGD4, DHRS7B, VPS33A, XPO6, ACAD11, NF2, WDR19, SLC4A4, PPP2R5D, TRAM1, TSPAN9, ANXA4, CFI, B3GLCT,
ERGIC2, HTT, KMO, SLC2A1, MYO1C, TRIOBP, EPHA7, DPP8, MARVELD1, PPIP5K1, ZYG11B, ABCC4, SLC25A40, TYK2, MT-ND5, TLR7, VPS26B, ARF5, ATP13A1, WDR45B, MTCL1, BTBD2, AP1B1, ITPR1, FAM234A,
ELK3, USP24, ESYT1, SACS, USP9X, CAND1, KLHDC7A, VPS53, VPS51, IDE, PPP1R37, HTATIP2, CCND2, GGCX, PLCB1, CPEB2, TPI1, ARHGAP1, BET1, TRIQK, PCBD1, MYOF, ATP11A, ARL5A, SLC30A9,
FBXW9, TOM1L1, XYLT1, CTAG1A, COXFA4L2, COL8A1, ECHDC2, IPMK, OSBPL8, UGT1A6, NPEPPS, TGM2, UNC93B1, MAPK8IP3, CUL5, NCEH1, UBA7, FAT4, ANXA13, INSIG2, RER1, ENOSF1, EHHADH, FAM13A, SLC17A5,
OSCP1, NR3C1, NPEPL1, RPS16, PARP4, ANGPTL4, ABCB1, RNF213, VEPH1, ARHGEF5, STRIP1, CERS5, ICAM1, CCBE1, SERPINB6, PEX5, PRKAG2, ADGRV1, SEC23B, OAS3, DNASE1L1, TRANK1, TULP3, ZC3H7A, RUSC2,
PKLR, GBE1, TMTC3, MTMR2, AGO4, MAP4K3, CLPTM1L, ZBED8, ARHGAP35, APBA1, IL10RB, SLC35A3, HAVCR1, ABR, ME3, SEC24B, HGSNAT, PLS3, TRIM26, MANBAL, CARD10, USO1, FRYL, SIAE, CCDC127,
NBEA, GTF2H4, FRY, CYBC1, PCMTD1, PLEKHA6, IKBIP, PLEKHA2, RPL37A, PRKCG, ACADL, TMEM134, IFT140, HIP1R, RNF10, TBC1D22B, PDK2, NLRX1, ZSWIM8, GLB1L, AKR1B1, RPL13A, ELMOD2, LPCAT1, P2RX4,
NR3C2, DYNC2LI1, CHMP6, PKD2, TRIM15, CDH16, POFUT2, QNG1, PADI3, CDK7, ANKZF1, BMAL2, UTRN, SHPK, GAREM1, DERA, CACNA2D1, NAA25, TGFBI, SAT2, TNFRSF12A, GALE, GNA11, ERAP1, TSPAN31,
TBC1D9B, GPI, SFXN3, PLA2G15, ENPP3, LDHA, NAPSA, AGAP3, GPN3, NEK6, NME3, DMXL1, STX11, IMPA2, CDC42SE2, RASSF6, SLC2A2, RPL18A, NAA16, CXXC4, FBXL2, RAB3GAP2, AP3D1, ASCC1, TBC1D9,
ELOVL7, NMT1, CHKB, BRD10, CELSR1, BLTP3B, ERBB4, PDK1, FZR1, TPRA1, MBOAT7, AP1G1, RNF170, BICC1, MYO5B, THEM6, LYRM1, TAPT1, OAS1, PPP1R1B, BTN3A3, LANCL2, PBLD, CNDP2, ACLY,
ANO6, ESYT2, DPCD, DARS1, PEX10, SLC37A4, TRAPPC10, PFKFB3, BOK, EPS8L2, TMEM43, RARS1, HOXC11, PLEK2, ACE2, SEC24C, AMACR, PTPN9, DAGLB, TMEM205, SLC67A1, TMEM63B, RTKN, VPS36, RUFY1,
LLGL2, JMJD8, ALDOA, HACL2, OGDHL, TNPO2, LSM3
